Organism: Mus musculus
Source: Gene Ontology annotations
Aspect: biological process
Evidence codes: IMP mutant phenotype

Genes annotated directly (1):
- Zfas1 (zinc finger, NFX1-type containing 1, antisense RNA 1): acts upstream of or within, IMP PMID:31819041

Further genes annotated to more specific terms (8):
Map2k1, Pik3cb, Hyou1, Nol3, Eno1, Tmbim6, Kdm6a, Pink1

GO term: regulation of hypoxia-induced intrinsic apoptotic signaling pathway
Any process that modulates the frequency, rate or extent of hypoxia-induced intrinsic apoptotic signaling pathway.
Identifier: GO:1903297
Synonyms: regulation of hypoxic stress-induced intrinsic apoptotic signaling pathway; regulation of intrinsic apoptotic signaling pathway in response to hypoxia
Parent terms: is a regulation of intrinsic apoptotic signaling pathway
Regulates: regulates intrinsic apoptotic signaling pathway in response to hypoxia
Child terms with annotated genes: negative regulation of hypoxia-induced intrinsic apoptotic signaling pathway (8)
